Organism: Homo sapiens
Source: Enrichr library Virus-Host PPI P-HIPSTer 2020
Set type: human proteins that interact, or are predicted to interact, with a virus or viral protein
Resource: http://phipster.org/

Genes (28):
YWHAQ, TARS1, TERF2, ELAVL1, RBL1, VCAM1, SRC, YWHAB, YWHAZ, APP, YWHAE, RB1, TK1, SQSTM1, STAT1, RAD23B, TAP2, SUMO1, VCP, YWHAG, YWHAH, FN1, NPM1, TRIM28, BRCA1,
GRB2, ATM, UBC

Gene list: Human papillomavirus 141 replication protein (gene: E1)
